# LY2812223

Organism: Homo sapiens
Source: Probes & Drugs

Targets (4):
- GRM8 (glutamate metabotropic receptor 8): cellular pActivity 5.0
- GRM3 (glutamate metabotropic receptor 3): cellular pActivity 5.61
- GRM6 (glutamate metabotropic receptor 6): cellular pActivity 5.46
- GRM2 (glutamate metabotropic receptor 2): cellular pActivity 7.66
